Microglia cells, Retina
Danio rerio, singleCellBase

Papers: Gene regulatory networks controlling vertebrate retinal regeneration
Tissue: Retina

Markers, PMID 33004674 (4):
- tmem119a (transmembrane protein 119a)
- csf2rb (colony stimulating factor 2 receptor subunit beta)
- tmem119b (transmembrane protein 119b)
- ptprc (protein tyrosine phosphatase receptor type C)
